# ubiquitin-protein transferase regulator activity

Organism: Rattus norvegicus
Source: Gene Ontology annotations
Aspect: molecular function
Evidence codes: IEA electronic annotation; ISO sequence orthology

Binds to and modulates the activity of a ubiquitin-protein transferase, an enzyme that catalyzes the covalent attachment of ubiquitin to lysine in a substrate protein.

Genes annotated directly (3):
- Trib1 (tribbles pseudokinase 1): enables, ISO
- Trib2 (tribbles pseudokinase 2): enables, IEA; ISO
- Trib3 (tribbles pseudokinase 3): enables, IEA; ISO

Further genes annotated to more specific terms (37):
Bag5, Bmi1, Btrc, Cbx8, Cd83, Cdc20, Cdkn1b, Cdkn2a, Entrep1, Fbxo43, Fbxo5, Fbxw7, Fzr1, Glmn, Htra2, Limk1, LOC120097744, Otub1, Park7, Pex12, Pin1, Pten, Rbck1, Ring1, Rpl11,
Rpl23, Rpl37, Rpl37l1, Rpl37l2, Rpl37l4, Rpl5, Rps15, Rps20, Rps7, Skp1, Ube2l3, Ube2n

Identifier: GO:0055106
Parent terms: is a enzyme regulator activity
Child terms with annotated genes: ubiquitin-protein transferase inhibitor activity (21); ubiquitin-protein transferase activator activity (17)
